Term: Dowling-Degos disease
Species: Homo sapiens
Database: DISEASES (Jensen lab), knowledge channel; confidence from 1 to 5
Description: A pigmentation disease characterized by a reticulate pattern of abnormally dark skin coloring, particularly in the body's folds and creases.
Identifier: DOID:0060256
Synonyms: acropigmentatio reticularis; dark dot disease; DDD; Dowling-Degos-Kitamura disease; reticular pigment anomaly of flexures; RPK
Parent terms: is a Hyperpigmentation; is a Genetic Skin Diseases; is a Papulosquamous Skin Diseases

Genes annotated directly: confidence 5, MedlinePlus (4):
- PSENEN (presenilin enhancer, gamma-secretase subunit)
- POFUT1 (protein O-fucosyltransferase 1)
- KRT5 (keratin 5)
- POGLUT1 (protein O-glucosyltransferase 1)
